dorsal globus pallidus
Homo sapiens, Harmonizome dataset TISSUES Text-mining Tissue Protein Expression Evidence Scores

Set type: tissue
Association: protein-tissue associations from automated text-mining of biomedical literature
Measurement: association by text-mining

Genes (21):
- CHAT (choline O-acetyltransferase)
- TAC1 (tachykinin precursor 1)
- TXNL4B (thioredoxin like 4B)
- PENK (proenkephalin)
- LHB (luteinizing hormone subunit beta)
- CHRM3 (cholinergic receptor muscarinic 3)
- ACHE (acetylcholinesterase (Yt blood group))
- SPTA1 (spectrin alpha, erythrocytic 1)
- GYPE (glycophorin E (MNS blood group))
- ISL1 (ISL LIM homeobox 1)
- PVALB (parvalbumin)
- CALB1 (calbindin 1)
- MCM8 (minichromosome maintenance 8 homologous recombination repair factor)
- SDF4 (stromal cell derived factor 4)
- NKX2-1 (NK2 homeobox 1)
- FOS (Fos proto-oncogene, AP-1 transcription factor subunit)
- GAD1 (glutamate decarboxylase 1)
- NPY (neuropeptide Y)
- EGR1 (early growth response 1)
- RBFOX3 (RNA binding fox-1 homolog 3)
- NTS (neurotensin)
